glutathione import into mitochondrion
Gallus gallus, Gene Ontology annotations

The process in which glutathione is transported from the cytosol into the mitochondrial matrix.

Identifier: GO:0160007
Parent terms: is a glutathione transmembrane transport
Aspect: biological process
Evidence codes: IEA electronic annotation

Genes annotated directly (1):
- SLC25A39 (solute carrier family 25 member 39): involved in, IEA
